Curated Gene Ontology annotations of one organism
Evidence codes: ISS sequence or structural similarity

mitochondrial inner membrane (cellular component, GO:0005743)
- MT-CYB (Cytochrome b): located in, ISS

interleukin-15-mediated signaling pathway (biological process, GO:0035723)
- IL15 (Interleukin-15): involved in, ISS

neutrophil activation (biological process, GO:0042119)
- IL15: involved in, ISS

positive regulation of peptidyl-tyrosine phosphorylation (biological process, GO:0050731)
- IL15: involved in, ISS

positive regulation of phagocytosis (biological process, GO:0050766)
- IL15: involved in, ISS

Organism: Marmota himalayana
